Wilms Tumor 7
Homo sapiens, Rat Genome Database disease ontology annotations

A Wilms tumor characterized by an uncommon monomorphic epithelial histology, familial association, a distinctive gene expression pattern referred to as 'S1,' early age of diagnosis, and excellent prognosis. Conferred by heterozygous mutation in the TRIM28 gene on chromosome 19q13.

Identifier: DOID:9009381
Synonyms: WT7
Parent terms: is a hereditary Wilms' tumor
Evidence codes: IAGP association of genotype and phenotype

Genes annotated directly (1):
- TRIM28 (tripartite motif containing 28): IAGP from ClinVar; IAGP from OMIM; IAGP from ClinVar PMID:25741868
